Striae Distensae
Rattus norvegicus, Rat Genome Database disease ontology annotations

Linear dermal scars accompanied by epidermal atrophy that affects skin that is subjected to continuous stretching. They usually do not cause any significant medical problems, only cosmetic problems.

Identifier: DOID:9001224
Synonyms: Stretch Mark; Stretch Marks
Parent terms: is a Skin Manifestations
Evidence codes: ISO sequence orthology

Genes annotated directly (23):
- Abcc9 (ATP binding cassette subfamily C member 9): ISO from ClinVar PMID:22608503
- Cav1 (caveolin 1): ISO from ClinVar PMID:25741868
- Cbs (cystathionine beta synthase): ISO from ClinVar PMID:11553052
- Col11a1 (collagen type XI alpha 1 chain): ISO from ClinVar PMID:25741868
- Col3a1 (collagen type III alpha 1 chain): ISO from ClinVar PMID:25741868
- Dync2i1 (dynein 2 intermediate chain 1): ISO from ClinVar PMID:25741868
- Ext1 (exostosin glycosyltransferase 1): ISO from ClinVar PMID:25741868
- Fbn1 (fibrillin 1): ISO from ClinVar PMID:10874320
- Fbn2 (fibrillin 2): ISO from ClinVar PMID:25741868
- Ildr1 (immunoglobulin-like domain containing receptor 1): ISO from ClinVar PMID:24033266
- Kcna1 (potassium voltage-gated channel subfamily A member 1): ISO from ClinVar PMID:28492532
- Lrp2 (LDL receptor related protein 2): ISO from ClinVar PMID:25741868
- Mycn (MYCN proto-oncogene, bHLH transcription factor): ISO from ClinVar PMID:25741868
- Myh11 (myosin heavy chain 11): ISO from ClinVar PMID:25741868
- Nexmif (neurite extension and migration factor): ISO from ClinVar PMID:25741868
- Psmd12 (proteasome 26S subunit, non-ATPase 12): ISO from ClinVar PMID:25741868
- Scn2a (sodium voltage-gated channel alpha subunit 2): ISO from ClinVar PMID:28492532
- Tgfb2 (transforming growth factor, beta 2): ISO from ClinVar PMID:25046559
- Tgfb3 (transforming growth factor, beta 3): ISO from ClinVar PMID:25741868
- Tgfbr1 (transforming growth factor, beta receptor 1): ISO from ClinVar PMID:25741868
- Tnxb (tenascin XB): ISO from ClinVar PMID:25741868
- Tsc2 (TSC complex subunit 2): ISO from ClinVar PMID:18792920
- Zfp469 (zinc finger protein 469): ISO from ClinVar PMID:25741868

Genes annotated directly: ISO from ClinVar (4):
Flna, Brwd3, Depdc5, Dscam
